# anaerobic respiration

Organism: Escherichia coli K-12
Source: Gene Ontology annotations
Aspect: biological process
Evidence codes: EXP inferred from experiment; IBA biological aspect of ancestor; IDA direct assay; IEA electronic annotation; IEP expression pattern; IGI genetic interaction; IMP mutant phenotype; NAS non-traceable author statement

The enzymatic release of energy from inorganic and organic compounds (especially carbohydrates and fats) which uses compounds other than oxygen (e.g. nitrate, sulfate) as the terminal electron acceptor.

Genes annotated directly (68):
- acnA (aconitate hydratase 1): acts upstream of or within, IDA PMID:12486059
- bisC (biotin sulfoxide reductase): involved in, IBA
- dcuA (C4-dicarboxylate transporter DcuA): acts upstream of or within, EXP PMID:8955408 | involved in, IBA
- dcuB (anaerobic C4-dicarboxylate transporter DcuB): acts upstream of or within, EXP PMID:8955408 | involved in, IBA
- dld (quinone-dependent D-lactate dehydrogenase): acts upstream of or within, IDA PMID:195602; IDA PMID:4587250
- dmsA (dimethyl sulfoxide reductase subunit A): acts upstream of or within, IEP PMID:2544558 | involved in, IBA
- dmsB (dimethyl sulfoxide reductase subunit B): acts upstream of or within, IEP PMID:2544558 | involved in, IEA
- dmsC (dimethyl sulfoxide reductase subunit C): acts upstream of or within, IEP PMID:2544558 | involved in, IBA
- erpA (iron-sulfur cluster insertion protein ErpA): acts upstream of or within, IMP PMID:17698959
- fdhF (formate dehydrogenase H): involved in, NAS PMID:22771922; IDA PMID:25157147
- fdnG (formate dehydrogenase N subunit alpha): acts upstream of or within, IEP PMID:2168848 | involved in, IBA; IEA
- fdnH (formate dehydrogenase N subunit beta): acts upstream of or within, IEP PMID:2168848 | involved in, IBA; IEA
- fdnI (formate dehydrogenase N subunit gamma): acts upstream of or within, IEP PMID:2168848 | involved in, IBA; IEA
- fdoG (formate dehydrogenase O subunit alpha): acts upstream of or within, EXP PMID:1650339; EXP PMID:8522521 | involved in, IBA; IEA
- fdoH (formate dehydrogenase O subunit beta): acts upstream of or within, EXP PMID:1504073; EXP PMID:8522521 | involved in, IBA; IEA
- fdoI (formate dehydrogenase O subunit gamma): acts upstream of or within, EXP PMID:1650339; EXP PMID:8522521 | involved in, IBA; IEA
- fnr (DNA-binding transcriptional dual regulator FNR): acts upstream of or within, IEP PMID:12754220
- frdA (fumarate reductase flavoprotein subunit): involved in, IMP PMID:14109218; EXP PMID:3285122; IEA; IBA
- frdB (fumarate reductase): involved in, IMP PMID:14109218; EXP PMID:3285122; IBA
- frdC (fumarate reductase membrane protein FrdC): acts upstream of or within, IMP PMID:14109218; EXP PMID:3285122
- frdD (fumarate reductase membrane protein FrdD): involved in, IMP PMID:14109218; EXP PMID:3285122
- glpA (anaerobic glycerol-3-phosphate dehydrogenase subunit A): acts upstream of or within, IEP PMID:6363389 | involved in, NAS PMID:4574699
- glpB (anaerobic glycerol-3-phosphate dehydrogenase subunit B): acts upstream of or within, IEP PMID:6363389 | involved in, NAS PMID:4574699; IBA
- glpC (anaerobic glycerol-3-phosphate dehydrogenase subunit C): acts upstream of or within, IEP PMID:6363389 | involved in, NAS PMID:4574699; IEA; IBA
- glpD (aerobic glycerol 3-phosphate dehydrogenase): involved in, EXP PMID:4945192
- hyaA (hydrogenase 1 small subunit): acts upstream of or within, IEP PMID:8071220 | involved in, IDA PMID:19917611; IBA
- hyaB (hydrogenase 1 large subunit): acts upstream of or within, IEP PMID:8071220 | involved in, IDA PMID:19917611
- hyaC (hydrogenase 1 cytochrome b subunit): acts upstream of or within, IEP PMID:8071220 | involved in, IDA PMID:19917611
- hybA (hydrogenase 2): acts upstream of or within, EXP PMID:8021226 | involved in, IBA; IEA
- hybB (hydrogenase 2 membrane subunit): acts upstream of or within, EXP PMID:8021226 | involved in, IDA PMID:25368299; IBA
- hybO (hydrogenase 2 small subunit): acts upstream of or within, EXP PMID:8021226 | involved in, IBA
- hycB (hydrogenase 3): involved in, IDA PMID:25157147
- hycC (hydrogenase 3 membrane subunit HycC): involved in, IDA PMID:25157147
- hycD (hydrogenase 3 membrane subunit HycD): involved in, IDA PMID:25157147
- hycE (hydrogenase 3 large subunit): involved in, IDA PMID:25157147
- hycF (hydrogenase 3): involved in, IDA PMID:25157147
- hycG (hydrogenase 3): involved in, IDA PMID:25157147
- hyfB (hydrogenase 4 component B): involved in, NAS PMID:22771922
- hyfC (hydrogenase 4 component C): involved in, NAS PMID:22771922
- hyfD (hydrogenase 4 component D): involved in, NAS PMID:22771922
- hyfE (hydrogenase 4 component E): involved in, NAS PMID:22771922
- hyfF (hydrogenase 4 component F): involved in, NAS PMID:22771922
- hyfG (hydrogenase 4 catalytic subunit HyfG): involved in, NAS PMID:22771922
- mdh (malate dehydrogenase): acts upstream of or within, IDA PMID:2993232
- napA (periplasmic nitrate reductase subunit NapA): acts upstream of or within, IGI with narG PMID:11844760 | involved in, NAS PMID:17130127
- napB (periplasmic nitrate reductase cytochrome c550 protein): acts upstream of or within, IMP PMID:10548535 | involved in, NAS PMID:17130127; IEA; IBA
- napC (periplasmic nitrate reductase cytochrome c protein): acts upstream of or within, IMP PMID:10548535 | involved in, IEA
- narG (nitrate reductase A subunit alpha): acts upstream of or within, IEP PMID:2832376
- narH (nitrate reductase A subunit beta): acts upstream of or within, IEP PMID:2832376
- narI (nitrate reductase A subunit gamma): acts upstream of or within, IEP PMID:2832376
- narV (nitrate reductase Z subunit gamma): acts upstream of or within, IDA PMID:3311749
- narY (nitrate reductase Z subunit beta): acts upstream of or within, IDA PMID:3311749
- narZ (nitrate reductase Z subunit alpha): acts upstream of or within, IDA PMID:3311749
- ndh (NADH:quinone oxidoreductase II): acts upstream of or within, IMP PMID:9063459
- nrfA (cytochrome c552 nitrite reductase): involved in, IEA
- nrfB (periplasmic nitrite reductase penta-heme c-type cytochrome): involved in, IEA
- sdhA (succinate:quinone oxidoreductase, FAD binding protein): involved in, IBA
- torA (trimethylamine N-oxide reductase 1): acts upstream of or within, IEP PMID:17850256; IEP PMID:8022286 | involved in, IBA
- torC (cytochrome c menaquinol dehydrogenase TorC): acts upstream of or within, EXP PMID:11056172; IEP PMID:17850256 | involved in, IEA
- torS (sensor histidine kinase TorS): acts upstream of or within, IMP PMID:8809780
- torT (periplasmic trimethylamine-N-oxide binding protein): acts upstream of or within, IMP PMID:8576063
- torY (cytochrome c quinol dehydrogenase TorY): involved in, IEA
- torZ (trimethylamine N-oxide reductase 2): acts upstream of or within, IMP PMID:11004177 | involved in, IBA
- yjjI (DUF3029 domain-containing protein YjjI): acts upstream of or within, IMP PMID:15659690
- ynfE (putative selenate reductase YnfE): involved in, IBA
- ynfF (putative selenate reductase YnfF): involved in, NAS PMID:14522592; IBA
- ynfG (putative oxidoreductase YnfG): involved in, NAS PMID:14522592; IEA
- ynfH (putative menaquinol dehydrogenase): involved in, NAS PMID:14522592; IBA

Complexes and other annotated entities (7):
- Anaerobic glycerol-3-phosphate dehydrogenase complex: involved in, NAS PMID:4574699
- Formate hydrogenlyase-H/Hydrogenase-3 complex: involved in, IDA PMID:25157147
- Formate hydrogenlyase-H/Hydrogenase-4 complex: involved in, NAS PMID:22771922
- Hydrogenase-1 complex: involved in, IDA PMID:19917611
- Hydrogenase-2 complex: involved in, IDA PMID:25368299
- NapAB nitrate reductase complex: involved in, NAS PMID:17130127
- Putative dimethyl sulfoxide reductase: involved in, NAS PMID:14522592

Further genes annotated to more specific terms (4):
ccp, hyfI, nrfC, nrfD

Identifier: GO:0009061
Parent terms: is a cellular respiration
Child terms with annotated genes: anaerobic electron transport chain (49)
